# GOBP_PERIPHERAL_NERVOUS_SYSTEM_NEURON_DIFFERENTIATION

Organism: Homo sapiens
Source: MSigDB 2026.2.Hs, GO biological process

peripheral nervous system neuron differentiation

Members (8):
- ETV1 (ETS variant transcription factor 1)
- ISL1 (ISL LIM homeobox 1)
- ISL2 (ISL LIM homeobox 2)
- NTRK2 (neurotrophic receptor tyrosine kinase 2)
- POU4F1 (POU class 4 homeobox 1)
- RUNX1 (RUNX family transcription factor 1)
- RUNX3 (RUNX family transcription factor 3)
- VCAM1 (vascular cell adhesion molecule 1)

Exact source: GO:0048934
